Organism: Mus musculus
Source: Alliance of Genome Resources curated wild-type expression
Aspect: anatomical structure

Genes expressed here (1):
- Gsc (goosecoid homeobox): (TS12, RNA in situ) PMID:11291865

Further genes annotated to more specific terms (5):
- Bmp7 (bone morphogenetic protein 7)
- Chrd (chordin)
- Foxa2 (forkhead box A2)
- Nog (noggin)
- Shh (sonic hedgehog signaling molecule)

Structure: prechordal mesoderm
Identifier: EMAPA:37989
Parent terms: part of axial mesoderm
Child terms with annotated genes: prechordal plate (6)
